# X-Linked Intellectual Developmental Disorder 112

Organism: Homo sapiens
Source: Rat Genome Database disease ontology annotations
Evidence codes: IAGP association of genotype and phenotype

A neurodevelopmental disorder characterized by developmental delay, with speech delay more prominent than motor delay, autism or autism traits, and variable dysmorphic features. Caused by hemizygous or heterozygous mutation in the ZMYM3 gene on chromosome Xq13.

Genes annotated directly (1):
- ZMYM3 (zinc finger MYM-type containing 3): IAGP from ClinVar; IAGP from OMIM; IAGP from ClinVar PMID:25741868

Identifier: DOID:9008997
Synonyms: XLID112; ZMYM3-RELATED CONDITION
Parent terms: is a syndromic X-linked intellectual disability
